XK
Homo sapiens, miEAA, miRTarBase mature

microRNAs (6):
hsa-miR-192-5p, hsa-miR-215-5p, hsa-miR-26b-5p, hsa-miR-29c-3p, hsa-miR-31-3p, hsa-miR-98-5p
